proximal symphalangism 2
Rattus norvegicus, Rat Genome Database disease ontology annotations

A proximal symphalangism that is characterized by absence of the cuboid bone and lack of shortness of the first and fifth metacarpal bones, and the presence of distal interphalangeal joint fusions and flat feet and that has material basis in heterozygous mutation in the GDF5 gene on chromosome 20q11.

Identifier: DOID:0080788
Synonyms: proximal symphalangism, 1B; SYM1B
Parent terms: is a proximal symphalangism
Evidence codes: ISO sequence orthology

Genes annotated directly (1):
- Gdf5 (growth differentiation factor 5): ISO from OMIM
